Organism: Homo sapiens
Source: Enrichr library PhenGenI Association 2021
Set type: genes mapped to variants associated with a trait
Resource: https://www.ncbi.nlm.nih.gov/gap/phegeni

Genes (9):
- ARRDC4 (arrestin domain containing 4)
- FAM169BP (family with sequence similarity 169 member B, pseudogene)
- GPC6 (glypican 6)
- LOC401478 (uncharacterized LOC401478)
- MDGA2 (MAM domain containing glycosylphosphatidylinositol anchor 2)
- NKAIN2 (sodium/potassium transporting ATPase interacting 2)
- NXPH1 (neurexophilin 1)
- PDE4D (phosphodiesterase 4D)
- TMPRSS9 (transmembrane serine protease 9)

Gene set: Neurotic Disorders
